ZNF83 (Homo sapiens): relations recorded in curated interaction databases

ZNF83 interacts with CBX1 (BioGRID) [PMID 36129980]; DDX39A (BioGRID) [PMID 32393512]; PAK1 (IntAct/BioGRID) [PMID 20936779]; PARP1 (BioGRID) [PMID 34750509]; PCNA (IntAct) [PMID 26030842]; RBM11 (IntAct) [PMID 35914814]; SIRT6 (BioGRID) [PMID 34750509]; SMAD3 (BIND/IntAct/BioGRID/HPRD) [PMID 15231748]; SMAD9 (BIND/IntAct/BioGRID/HPRD) [PMID 15231748]; TRIM55 (BioGRID) [PMID 31391242]; TRIM63 (BioGRID) [PMID 31391242].